# [heparan sulfate]-glucosamine N-sulfotransferase activity (GO:0015016)

Organism: Mus musculus
Source: miEAA, GO Annotations indirect mature

microRNAs (3):
mmu-let-7b-5p, mmu-miR-340-5p, mmu-miR-7b-5p
